Set: Embryonic stem hES H1 PDB:200035 4plex protein A-1
Species: Homo sapiens
Database: Enrichr library ProteomicsDB 2020
Set type: proteins with high abundance in a cell line or tissue by mass spectrometry
Resource: https://www.proteomicsdb.org/

Genes (1271):
AAAS, AAGAB, AAMP, AARSD1, AASS, ABCC1, ABCC5, ABCF1, ACACA, ACAD11, ACAD8, ACD, ACOT9, ACP2, ACTR6, ADAM17, ADAT1, ADD2, ADNP2, AFDN, AFM, AGO1, AGO2, AGPAT1, AHDC1,
AIF1L, ALAS1, ALDH1L2, ALDH7A1, ALG11, ALG6, ALG9, ALKBH7, ALPL, ALS2, AMBRA1, ANAPC13, ANAPC2, ANK3, ANKFY1, ANKRD10, ANKRD50, ANKS1A, ANKZF1, ANO10, ANPEP, ANTXR1, ANTXR2, AP1S1, AP1S3,
AP2A2, AP2B1, AP2M1, AP2S1, AP3D1, AP5S1, APOE, APP, ARAP3, ARF5, ARFGEF1, ARG2, ARHGAP11A, ARHGAP19, ARHGAP23, ARHGAP35, ARHGAP39, ARHGAP5, ARHGAP8, ARHGEF10, ARHGEF10L, ARHGEF11, ARHGEF17, ARHGEF40, ARID3B,
ARK2N, ARL1, ARL15, ARL6IP1, ARMC5, ARMC9, ARMCX1, ARMCX2, ARMCX3, ARPC1A, ARSA, ARSB, ARVCF, AS3MT, ASF1A, ASPH, ASRGL1, ATG2A, ATG4B, ATG7, ATG9A, ATP11C, ATP2B4, ATP6AP1, ATP6V0A1,
ATP6V0A2, ATP6V1A, ATP6V1C1, ATP6V1D, ATP6V1F, ATP6V1H, AUH, AURKB, AXL, B3GNT2, B4GALT4, BANP, BARD1, BCAR1, BCAT1, BCOR, BIRC5, BLM, BLOC1S3, BMP2K, BOD1, BRD1, BRD3, BRD8, BRD9,
BRWD1, BTD, BUB1B, C1GALT1C1, C1orf198, C1orf50, C2orf76, C3orf38, C5orf15, C5orf22, C6orf120, CALB1, CAP2, CAPN5, CAPZA2, CARD10, CASK, CASKIN2, CASP3, CASZ1, CAV1, CAV2, CBFA2T2, CBL, CBR3,
CBS, CBX2, CCDC47, CCDC71L, CCDC77, CCDC8, CCND1, CCND2, CCNH, CCNL1, CCNL2, CCS, CD320, CD99L2, CDC123, CDC25C, CDC26, CDC34, CDC37L1, CDC42EP2, CDC7, CDCA7L, CDH3, CDIPT, CDK18,
CDK2AP1, CDK5RAP2, CDKAL1, CDKN1A, CEBPZ, CECR2, CENPH, CENPK, CENPU, CEP290, CETN3, CFL2, CGN, CGNL1, CHAF1A, CHAF1B, CHCHD5, CHD4, CHD7, CHEK1, CHKA, CHMP5, CHPF, CKAP2, CLCC1,
CLDN6, CLK2, CLK4, CLN3, CLN5, CNN1, CNNM3, CNOT1, CNOT12, CNOT4, CNST, COA5, COBL, COBLL1, COL12A1, COL18A1, COL1A1, COL1A2, COL4A1, COL5A1, COL6A1, COL6A2, COL6A3, COMMD5, COPS2,
COPS3, COPZ2, CORO1B, CORO2A, CPD, CPVL, CRABP1, CREBBP, CRK, CRMP1, CRTAP, CRYZL1, CSDE1, CSNK1E, CSNK2A1, CSPP1, CSRP2, CSTF2T, CTBP2, CTIF, CTNNAL1, CTPS2, CTSA, CTSC, CTU1,
CUEDC2, CUL1, CUL4A, CUL7, CYB561D2, CYB5R2, CYBRD1, CYP20A1, CYP2S1, DAB2, DAG1, DAPK1, DCAF7, DCAKD, DCLK1, DCP1A, DCTD, DCUN1D4, DDX20, DDX42, DDX47, DDX49, DDX59, DENND1A, DEPDC7,
DESI2, DFFB, DGCR8, DHFR, DHRS1, DHRS3, DHRS7B, DHX29, DHX34, DHX36, DHX57, DIAPH3, DKC1, DLG3, DMXL1, DNAAF2, DNAJB5, DNAL1, DNMT3A, DNMT3B, DOCK1, DOCK4, DOHH, DOLK, DOLPP1,
DPCD, DPM3, DPYSL4, DROSHA, DSCC1, DST, DUS3L, DYM, DYNC1H1, DYNC1LI2, DYNC2H1, DYNLRB1, DZIP3, ECE1, ECI2, ECPAS, ECT2, EDIL3, EEA1, EFHD1, EHBP1, EHD2, EHMT1, EHMT2, EIF1AY,
EIF2AK4, EIF2S2, EIF3E, EIF3K, EIF3L, ELMOD2, ELP1, ELP2, EMC2, EMD, EML1, ENAH, ENG, ENPP1, EP300, EPC1, EPG5, EPN1, EPN3, ERBB2, ERCC2, ERCC6L, ERGIC2, ERICH1, ERLIN1,
ESF1, EVI5, EXD2, EXOC2, EXOC3, EXOC4, EXOC5, EXOC6B, EXOC7, EXOSC3, EXOSC4, EXOSC5, EXOSC7, EXOSC9, EXT2, EXTL2, EZH2, FAAP100, FABP3, FADD, FADS1, FADS2, FADS3, FAM169A, FAM8A1,
FANCG, FAP, FAR1, FARP1, FBLIM1, FBN1, FBXL12, FBXL18, FBXL6, FBXL8, FBXO11, FBXO2, FBXO21, FBXO38, FBXO44, FCER1G, FEM1B, FERMT2, FEZ2, FGF2, FHIP1A, FHL2, FHL3, FKBP10, FKBP14,
FKBP7, FKBP8, FKBP9, FLAD1, FLVCR1, FMNL2, FMNL3, FNBP1L, FNDC3B, FNTB, FRAS1, FSD1, FSTL1, FUCA2, FXN, FZD7, G3BP2, GALC, GALNT4, GALNT6, GALNT7, GAP43, GAS6, GATAD2A, GDAP1,
GDPD1, GEMIN4, GEMIN5, GFM2, GFPT2, GGCX, GGPS1, GGT7, GINS3, GINS4, GIPC2, GJA1, GLA, GLB1L2, GLDC, GLG1, GLT8D1, GNA11, GNAI1, GNB4, GNL2, GOLIM4, GOLPH3L, GOSR2, GPC4,
GPN3, GPNMB, GPR107, GPT2, GPX8, GRB7, GRN, GRPEL2, GRSF1, GSK3B, GSPT1, GTF2A1, GTF2E1, GTF2H3, GTF2IRD1, GTF3C1, GTF3C2, GTF3C4, GTF3C6, GTPBP10, GULP1, GYG2, GYPC, HASPIN, HAT1,
HAUS2, HAUS3, HAUS4, HAUS5, HDAC2, HDLBP, HEATR5A, HECTD1, HELLS, HERC4, HEXA, HEXB, HMG20B, HMGCR, HMGCS1, HMMR, HSD11B2, HSPA2, HSPB6, HTD2, HUS1, HYCC1, IARS1, ICMT, ID1,
IFRD2, IFT122, IFT172, IFT74, IGF2BP2, IGFBP3, IGFBP4, IGFBP5, IGFBP7, IGHMBP2, IKBIP, IL6ST, IMPACT, INCENP, INO80C, INTS15, INTS3, INTS5, INTS9, IPO11, IQSEC2, IRGQ, ITGA1, ITGAV, ITGB5,
ITGB8, ITM2C, ITSN1, IVNS1ABP, JARID2, JMJD1C, KANK1, KANK2, KAT7, KATNA1, KATNAL1, KCTD10, KCTD3, KDM1A, KDM5B, KDM5C, KDM6A, KIAA1586, KIF11, KIF18B, KIF1A, KIF20A, KIF20B, KIF2C, KIF5A,
KIF5C, KIRREL1, KLHL22, KNTC1, KPNA6, KRI1, KSR1, L1TD1, LAMA4, LAMB2, LAMC1, LAMTOR1, LANCL2, LARP4, LARP6, LATS1, LEMD3, LENG8, LGSN, LIG3, LIG4, LIMCH1, LIN28A, LIPA, LLGL1,
LMAN2L, LMCD1, LMO7, LMTK2, LOX, LOXL2, LPP, LRP1, LRP10, LRP8, LRPAP1, LRRC20, LRRC40, LRRC8A, LRRC8D, LSG1, LSM1, LSM4, LSM7, LTN1, LUC7L, LUM, LUZP1, LYPLA2, LYST,
MACC1, MACF1, MAK16, MAN2A1, MANSC1, MAP1A, MAP1B, MAP1S, MAP2K7, MAP4K3, MAP4K4, MAPK7, MAPK8, MAPK8IP3, MARK2, MB21D2, MBLAC2, MCFD2, MCTS1, MDN1, MED10, MED11, MED14, MED15, MED18,
MED19, MED25, MED29, METTL3, MFGE8, MFN1, MGAT4B, MGRN1, MICAL3, MICALL1, MID1, MID1IP1, MINPP1, MKLN1, MLC1, MLF2, MLLT11, MLX, MMADHC, MME, MMP14, MORF4L1, MOSPD2, MOXD1, MPDZ,
MPRIP, MPST, MRC2, MRM1, MRPL18, MRPL4, MRPL42, MRPL43, MRPL51, MRPS10, MRPS12, MRPS18C, MRPS25, MRPS31, MRPS35, MRPS7, MSH6, MSMO1, MSRB2, MTA3, MTCH1, MTFR1, MTMR10, MTMR6, MTOR,
MTRF1, MTX2, MYEF2, MYG1, MYH10, MYL6B, MYL9, MYO10, MYO1C, MYOF, MYSM1, N4BP2, NAA10, NAA35, NAA40, NAB2, NABP2, NACC1, NADK, NANP, NAT14, NAV1, NBEA, NCAPD3, NCDN,
NCKAP1, NDC1, NDC80, NDEL1, NDOR1, NDUFB5, NDUFV2, NEDD4L, NELFCD, NEU1, NFX1, NHEJ1, NIF3L1, NINJ1, NISCH, NLN, NLRP2, NME2P1, NME3, NME4, NNMT, NOB1, NOC4L, NOCT, NOL9,
NOMO1, NOTCH3, NOVA2, NPLOC4, NQO2, NRBP2, NRDC, NSD1, NT5C2, NT5DC2, NT5E, NUDT9, NUFIP2, NUP43, NUS1, NVL, NXN, OBSL1, OCC1, OCRL, OGFOD1, OIP5, OR1M1, ORC2, ORMDL2,
OSBPL10, OSBPL1A, OTUD4, P3H1, P3H3, P3H4, P4HA1, P4HA2, PABPC4, PAFAH1B1, PALD1, PALS1, PAM, PAN2, PANK1, PANX1, PAPOLG, PAPSS2, PARG, PARP2, PARVA, PATZ1, PAWR, PBRM1, PBX1,
PBX2, PCGF2, PCOLCE, PCYT1B, PDCD10, PDCL, PDGFRB, PDLIM5, PDP1, PDP2, PDPK1, PDPR, PEDS1, PEG10, PES1, PEX1, PEX5, PGM2L1, PGM3, PGPEP1, PHAX, PHC1, PHF12, PHF21A, PHF23,
PHF8, PHLDB2, PHLPP1, PI4K2A, PIAS1, PICALM, PIGG, PIGK, PIH1D1, PIK3C2A, PINX1, PIPOX, PITPNC1, PITPNM1, PKD1, PKD2, PKP2, PLA2G15, PLBD2, PLCB3, PLCD1, PLCG1, PLD2, PLD3, PLEKHA7,
PLEKHM1, PLK1, PLOD2, PLXNA1, PLXNA2, PLXNA3, PLXND1, PNPLA6, PODXL, POFUT2, POLDIP2, POLE, POLI, POLR1B, POLR1G, POLR2A, POLR2B, POLR2D, POLR2F, POLR2G, POLR2K, POLR2M, POLR3A, POLR3G, POP7,
POU2F1, POU5F1, PPFIBP1, PPIL3, PPM1B, PPP1R9A, PPP2R2A, PPP2R5E, PREPL, PRKAR1B, PRKCI, PRMT3, PRODH, PRPF39, PRPF8, PRPS1, PRSS8, PRTFDC1, PSMB7, PSMC4, PSMD4, PSME4, PSMG4, PTAR1, PTDSS2,
PTOV1, PTPN13, PTPN14, PTRH2, PUM1, PUS1, PUS3, PUS7, PWP2, PWWP2A, QPCTL, RAB12, RAB17, RAB23, RAB31, RAB34, RAB3B, RAB4A, RABAC1, RABL3, RAD17, RAD21, RAI14, RANBP6, RANGAP1,
RAP1GDS1, RAPH1, RAVER2, RB1CC1, RBM12, RBM27, RBM4B, RBM5, RBMS1, RBPJ, RBPMS, RBPMS2, RC3H1, RCN3, RCOR2, RECQL4, REEP3, REST, REXO2, RFX7, RGL2, RIF1, RIOK2, RIPK1, RLIG1,
RMND5A, RND3, RNF126, RNF168, RNF2, RNF214, RNF41, ROBO1, ROR1, RPP25L, RPP30, RPP40, RRAS2, RRM2B, RRP1B, RRP7A, RSRC2, RTKN, RTN1, RWDD4, SACM1L, SALL2, SAMD4A, SAMD4B, SAP30BP,
SARDH, SASH1, SBDS, SCAF8, SCD5, SCNM1, SCOC, SCPEP1, SCRN1, SCYL2, SDF4, SEC13, SELENOM, SELENON, SELENOO, SEMA4C, SENP2, SENP6, SEPHS1, SEPTIN10, SEPTIN3, SERINC5, SERPINB2, SERPINB7, SESTD1,
SETDB1, SF3B5, SFRP1, SFRP2, SGTB, SH3D19, SH3PXD2A, SH3PXD2B, SHANK2, SHC1, SHROOM2, SIGMAR1, SIK2, SIKE1, SIL1, SIRAL1, SIRAL2, SIRT1, SIX4, SKA3, SLC12A4, SLC16A2, SLC25A26, SLC25A29, SLC29A1,
SLC30A1, SLC30A7, SLC35A2, SLC35A3, SLC38A2, SLC38A9, SLC39A10, SLC4A2, SLC4A7, SLC5A3, SLC6A6, SLC7A8, SLC9A1, SLC9D1, SLFN13, SMAD4, SMARCA1, SMARCA5, SMARCAD1, SMARCD1, SMARCE1, SMG8, SMPD1, SMPDL3B, SMYD3,
SMYD4, SNTB2, SNX14, SNX21, SNX33, SNX4, SNX9, SORBS2, SOWAHC, SPAG5, SPAG9, SPATS2, SPECC1L, SPG21, SPG7, SPIN1, SPPL2A, SQLE, SREBF2, SRPK2, SRSF11, SSRP1, SSU72, STAM, STARD13,
STBD1, STC2, STK11IP, STX16, STX2, STX6, STXBP1, STXBP4, STXBP6, SUGT1, SUN1, SUPT5H, SV2A, SYNPO2, SZT2, TAB1, TAF6, TAF7, TAGLN, TARBP2, TATDN1, TBC1D23, TBCD, TBCEL, TBPL1,
TBX3, TCF12, TCF25, TCIRG1, TCP11L1, TDP2, TECR, TEFM, TEPSIN, TEX10, TEX2, TFAP4, TFB2M, TFCP2, TGFBR1, THOC3, TIMM13, TIMM8A, TIMM8B, TIMMDC1, TJP1, TLCD1, TMA16, TMBIM6, TMCO6,
TMED1, TMEM102, TMEM115, TMEM120A, TMEM120B, TMEM147, TMEM181, TMEM222, TMEM87A, TMPPE, TMTC3, TNFRSF10B, TNRC18, TNRC6C, TNS1, TONSL, TOP2A, TOR1B, TOR2A, TOX4, TPBG, TPCN1, TPRG1L, TRAM1, TRAM2,
TRAPPC11, TRERF1, TRIM23, TRIM24, TRIM27, TRIM5, TRIM71, TRIO, TRIOBP, TRIP13, TRMT1, TRMT13, TRUB2, TSPAN4, TSPAN6, TSPAN9, TSR2, TTC17, TTC19, TTC21B, TTC38, TTC39B, TTC39C, TTC4, TTC7B,
TTF1, TTI1, TTI2, TTL, TUBB2B, TUT4, TWSG1, TXLNG, TXNDC15, TXNL4A, TYW3, U2SURP, UBA5, UBE2A, UBE2G1, UBE2S, UBE2Z, UBE4B, UBN2, UBR3, UBR4, UBXN6, UFSP2, UGCG, UGGT2,
UGP2, UIMC1, ULK1, UNC119B, UNC13B, UNG, UQCC4, UQCR11, UROD, USO1, USP11, USP16, USP19, USP22, USP28, USP33, USP40, USP6NL, USP9X, UTP25, UTP3, UTRN, UXS1, VANGL2, VIPAS39,
VIRMA, VMP1, VPS37A, VPS39, VPS41, VPS8, VRTN, WASF1, WDFY1, WDFY2, WDR12, WDR26, WDR43, WDR45B, WDR54, WDR6, WDR62, WDR75, WDR77, WDR82, WEE1, WFS1, WIPF2, WNK2, WNK4,
WNT5A, WRN, XAB2, XRN2, XTBD1, XXYLT1, YAP1, YBEY, YEATS2, YLPM1, YTHDF3, YY1, YY1AP1, ZBED1, ZBTB2, ZC3HAV1, ZCCHC3, ZFAND5, ZFP36L1, ZFP36L2, ZFYVE9, ZHX2, ZMYM1, ZMYM2, ZMYM4,
ZNF121, ZNF217, ZNF219, ZNF24, ZNF277, ZNF281, ZNF326, ZNF428, ZNF451, ZNF462, ZNF48, ZNF532, ZNF592, ZNF593, ZNF644, ZNF687, ZNF787, ZNHIT3, ZPR1, ZSCAN10, ZYG11B
